Organism: Homo sapiens
Source: Enrichr library Cancer Cell Line Encyclopedia
Set type: genes highly expressed in a cancer cell line relative to other lines
Resource: https://portals.broadinstitute.org/ccle/home

Genes (365):
MARCHF11, SEPTIN3, ABCC8, ABLIM2, ACTL6B, ACTN3, ACVR1C, ACYP1, ADA2, ADCY1, ADCYAP1, AGT, AKIRIN1, AMER2, AMPH, ANKH, ANO3, ANO4, ARX, ASCL1, ASXL3, ATCAY, ATP8A2, AWAT1, BARX1,
BCL2, BEST3, BHLHE22, BMP8B, BRINP1, BTBD17, C19orf73, C6orf118, CABP7, CACNA1A, CACNA2D1, CADM2, CALY, CAMK2B, CBFA2T2, CBLN2, CCDC152, CCDC171, CCDC178, CCKBR, CCNB3, CDH7, CDK5R1, CDKN2B-AS1, CDO1,
CECR2, CELF4, CFAP91, CHGA, CHRNA3, CIPC, CLDN5, CLUL1, CLVS2, CNGA4, CNTN1, CNTNAP2, CRB1, CRIP3, CRMP1, CROCCP3, CSTF3, CTAG2, CTXN1, CXXC4, CYYR1, DBH, DBH-AS1, DCLK1, DDC,
DGKB, DIRAS2, DLL3, DLX1, DLX2, DLX5, DLX6, DNAL1, DNALI1, DOK6, DPP6, DRC12, DTNA, DUSP26, ELAPOR1, ELAVL1, ELAVL2, ELAVL3, ELAVL4, EML5, ENHO, ENTPD3, ERC2-IT1, ERICH5, ERO1B,
ESPL1, ESPN, EXTL3, FAM110B, FAM167A-AS1, FAM217A, FAM222A, FAM3B, FGF14, FGF9, FLJ35390, FOXG1, FRAS1, FRMD7, FRMPD1, FZD9, GABRA3, GABRB3, GAD2, GALR2, GCK, GNAO1, GNAZ, GNG4, GRIK1,
GRIP1, GRM2, GRM8, GRP, GSTA1, HABP2, HDHD5-AS1, HEPACAM2, HINT2, HOXB5, HPCAL4, IFT57, ILDR2, INSM1, IQCN, ISL1, IZUMO4, JAM3, KCNA1, KCNB2, KCNC1, KCND2, KCNH3, KCNH5, KCNH7,
KCNJ11, KCNJ6, KCNK16, KCNK3, KCNMB2, KCNT2, KDM1B, KIF19, KIF1A, KIT, KLHL14, KLHL41, KRT71, KSR2, LCN10, LGR5, LHFPL3, LINC00261, LINC01551, LMO3, LOC100128640, LOC100129935, LOC100287015, LOC100287437, LOC100505738,
LOC100505760, LOC100505938, LOC100506108, LOC100507194, LOC100507353, LOC100507372, LOC100507580, LOC100652972, LOC145837, LOC282997, LOC284276, LOC389023, LOC401431, LOC554206, LOC728052, LOC730098, LOH12CR2, LPL, LRRC36, LRRC4C, LRRC7, LSM14B, MAF, MAPK4, MAPK8IP1,
MAPT, MAST1, MATCAP1, MDH1B, MEGF11, MEOX2, MGC2752, MIAT, MMP10, MMP26, MORN5, MS4A15, MS4A8, MTCL3, MTMR7, MUC15, MYCL, MYO3A, MYT1L, MZF1, NCAM2, NDUFS5, NEB, NELL1, NKAIN2,
NKX2-1, NKX2-1-AS1, NKX2-2, NLRP11, NLRP4, NOL4, NOS1AP, NPM2, NPPA, NPTX1, NR0B2, NR2F1, NRSN1, NRXN1, NYAP2, OR51E2, OTULINL, PAK5, PAXBP1-AS1, PCP4, PCSK1, PCSK2, PEX5L, PGAM2, PI15,
PKIB, PON1, POU4F1, POU4F2, POU6F2, PPBPP2, PPDPFL, PPIE, PPP1R17, PROX1, PRSS1, PRSS53, PTGER3, PYGM, RAB3IP, RALYL, RBFOX1, REC8, RET, RHBDL1, RHOJ, RIC3, RIPPLY3, RMST, RNF17,
RNF183, RNF186, RPL28, RPRM, RRAGC, RTBDN, RTN1, RUNDC3B, SCG3, SCGB2B2, SCGN, SCN2A, SCN3A, SEC11C, SERGEF, SERTM1, SEZ6, SEZ6L, SFTA3, SGSM1, SGTA, SH3GL2, SHANK3, SHISA8, SLC18A1,
SLC25A29, SLC25A34, SLC35D3, SLC6A14, SLC7A4, SLIT2-IT1, SNCAIP, SNTG1, SPECC1L, SPEN-AS1, SRL, SRRM4, SSX1, ST18, ST8SIA3, ST8SIA5, STH, STXBP5L, SYCE1L, SYN2, SYT4, TAFA1, TAFA2, TAFA5, TAGLN3,
TBXT, TCERG1L, TDH, TEKT2, TEX101, TIGD3, TMEM108, TMEM132D, TMEM61, TPGS1, TPPP3, TRIM9, TRIT1, TRMT9B, TRPM8, TSPEAR, TTC3, TTC36, TUBA3C, UBE2QL1, UNC79, UNC80, USP27X, VMO1, VWDE,
WDR19, WNT11, ZACN, ZBTB7C, ZBTB8B, ZFP14, ZMAT4, ZNF397, ZNF428, ZNF483, ZNF503-AS2, ZNF540, ZNF549, ZNF660, ZNF775

Gene set: NCIH889 LUNG
